Organism: Mus musculus
Source: Enrichr library Allen Brain Atlas
Set type: genes expressed above or below the brain average in a brain structure
Resource: http://www.brain-map.org/

Up-regulated or higher (301):
Akirin1, Cpsf4l, Aipl1, Hnf1a, Cask, Slc35a4, P2rx1, Msln, Hipk4, Nat8b-ps, Ptger2, Trip13, Gata1, Glis1, UGT2B10, Bmp4, Hspa1l, Dhrs9, Snapc2, ZNF286A, Slc12a1, Mars2, Gzma, Dpp4, C9ORF116,
Ddr2, Slc6a19, Chmp6, Pramel13, Neil2, Zbtb34, Nlrp9b, Cd274, Twist2, Cntn5, Gcnt1, Slc7a7, Rnf138, Il20rb, Serpina5, Ambp, Tmem247, Cytip, Slc9a9, Kiss1, Foxa3, Pbk, Grpr, Crls1, Tfdp1,
Crabp1, Hmbs, Kif26a, Tmprss15, Cpb2, Cdkn2a, P2ry14, Cpa6, Cdhr1, E2f3, Gnb4, Slc39a11, Plin1, Noxa1, Steap3, Rab3d, Ankrd1, Fgf4, Prdm1, Ints2, ZNF777, Sox6, Pcif1, Hic1, Otulinl,
Zmynd15, Fbf1, Clec10a, Xkr7, Htr7, Casp3, Ydjc, Mxd4, Slc22a14, Gprc5a, Cebpa, Syce3, Nubpl, Alas2, Yy1, Lyzl1, Samd4b, Dnajc16, Slc16a5, Pcdhb14, INS, Entpd8, Mmp21, Rufy4, Gadd45g,
Gatc, Stx11, Rab44, Hexd, Spag11b, Afg1l, Ehf, C3ORF18, Neu4, Astl, ZNF595, Plaur, Ccdc39, MORC2, Slc17a4, Cd300ld, Prr15l, Snx18, Fsd2, Csn3, Rdh12, Gipc1, Bmp3, Cwh43, Dut,
Arx, Nhlrc3, Shc4, Dlgap3, Upf3b, Podnl1, Acvr2b, Pold4, Bpifa2, Klhl31, Atm, Ocrl, Tfap2e, Slc13a2, Endou, Tmem52, Fzd10, Cav2, Trpm1, Tas2r131, Sfrp4, Calcrl, Gimap8, Fbxl6, Psma8,
Acvr2a, Tgm6, Lama3, Tbc1d21, Polr2k, Ebna1bp2, Lcn6, Cd19, Liph, Ptprh, Lipt1, Wdr25, Igsf1, Tff3, Kank3, Rac2, Hilpda, Filip1, LTO1, Crb1, C1ORF162, Figla, Pla2g4c, Ankra2, Angptl4,
Myh3, Abcb11, Or56a3, Myo3a, Ptprg, Fam120c, Plk4, Pyy, Itga2b, Lrrc66, Dkk2, Ms4a13, Btnl2, Zfp82, Dcx, C4ORF26, Ccdc57, Slc35f2, Dedd, Golga4, Eri1, Ptpn6, Efl1, Gabrr1, Paox,
Zbtb39, Thra, Foxn4, Il1rn, Or52b2, Dusp23, Ccn3, Adamts19, Mctp1, Gbp5, Zfp697, Tshb, Lgr6, Tssk2, Tlx2, Cyp1a1, Npc1l1, Ces5a, Cox15, Nmur2, Eomes, Cidea, Endog, Ly96, Tmem40,
Ptx3, Gdpd4, Brpf3, Xrcc3, Pum1, Cyp8b1, Pibf1, Tfpi2, Snapc5, Tmem181a, Tbpl1, Zbtb10, Pde4b, Trim40, Il1a, Or10a2, Rasa2, Zfp524, Slc68a1, TAS2R10, Ghdc, Kcnb2, Sp8, Polr1h, Atoh8,
Uxt, Chrna10, Cngb3, Slc9a4, Epha3, Pglyrp3, Ncapg2, Gjb4, Zfp830, Bpi, Slc2a10, Rapsn, Cdh16, ZNF469, Tnfrsf8, Prpsap1, Tyrobp, Selplg, Klk9, C9ORF43, Nr2e1, Tafa2, Gng4, Ccl5, Ppfibp1,
Efna4, Tctn2, Macrod2, Ppp6c, CHST6, Ipo13, Pcdha9, Nkain2, Ffar2, S100g, Otx1, Nr5a1, Pik3ap1, Lrr1, OR7C1, Cpa5, Entpd1, Itga4, Lars2, Abcg8, Pcsk9, Pdia2, Prpf39, Disc1, Tmod4,
Prim1

Down-regulated or lower (300):
Osbpl7, Hspb8, Crygn, Arhgef40, Hdhd2, Csf1, Ndrg1, Stard9, Gatm, Pigt, Zbtb49, Hopx, Tmco1, Dsg3, Zfp521, Caprin2, Spast, Phactr4, Sord, Cryab, Ankrd24, Grhpr, Mcam, Ociad1, Cd82,
St18, Itih3, Sdsl, Glra1, Glul, Ache, Kcnj13, Isl1, Tmem126b, Hjurp, Creb3l1, Paqr7, Msto1, Tpcn2, Baz2b, Odf4, Timm8a1, Auh, Ppard, Kcng4, ZNF566, Atp13a4, Rec8, Nsmaf, Pacs2,
Serpind1, Klf7, Ret, Elovl5, Map2k6, Orc3, Phf20, Fnta, Qrsl1, Eef2, Wnt4, Pard6g, Ubl4a, Vat1l, Il6st, Or52h1, Fnbp1, Hmx1, Scn1a, Rnd2, Bend6, Cpeb2, Nol7, Prkaa1, Maged2,
Arpc2, Sntb1, Slc9a8, Plekha8, Kctd9, Syt2, Irag1, Kif5a, Mrps15, Gjb6, Unc5b, Pygb, Lrig1, Etfa, Adipor2, Gbx2, Itgb1bp1, Aspa, Pgm1, Tnrc6a, Crebl2, Csrp2, Uck1, Adcy7, Lipa,
Acbd3, Tspan2, Cfap100, Prpsap2, Ttbk2, Iqsec1, Spag4, Ankrd55, Csrp1, Apeh, Adgre5, Ptger1, Ndufs8, Dennd4b, Chat, Nkrf, Slc11a2, Cp, Dlec1, Ankrd34b, Plg, Hcrtr1, Rab9b, Serpinf1, Or51e1,
Or9a2, Anxa5, Higd1a, Txlng, Nenf, Cd151, Txnip, Dmp1, Cdh3, Zfhx3, Ampd2, Zfp30, Gjd4, Onecut1, Atp7b, Arhgap12, Mrap2, Ptgds, Cldnd2, Gys2, Itgb1, Atp1a2, A1bg, Cubn, Abat,
Psat1, Igsf5, Kif13a, Map4k2, Emb, Angpt4, Akap12, Selenop, Gip, Glrx5, Galm, Cacna2d2, Tubb1, Plcb4, Or4c3, Slc4a2, Ttc39a, Pappa2, Ldlr, Prss41, Tpra1, Kctd5, Cct8, Cpt1a, Mbp,
Pld5, Mageh1, Kcnj10, Vim, Rit2, Abca7, Mtss1, Pofut2, Fan1, Sacm1l, Fbxl13, Aldh1l1, Taok2, Arhgef10l, Hmga1, Kat5, Mki67, Wnt2b, Ndufb5, Plp1, Klk6, Ttc4, C21ORF62, Ly6g6d, Capn2,
Vamp1, Nova1, Pank2, Gsn, Aldoc, Cd83, Osbpl9, F2r, Fam149a, Or6n1, Podxl2, Prdx1, Rnf13, Prkra, Clcn5, Steap2, Mitd1, Cmtm5, Slc6a11, Med8, SERPINB1, Map3k10, Fzd8, Sparc, Mag,
Agtr2, Tppp3, Urod, Lypla1, Qdpr, Gsdmd, Cldn11, Isca2, Cfl2, Ca2, Nefh, Minar1, Spint4, Ccdc61, Sncg, Pmp22, Spr, Slc38a2, Kank4, Plekhh1, Ltbp3, Gab1, Mog, Ces4a, Flt3,
Plod1, Hcn2, Apln, Chpf, Ece2, Entrep1, Esrrg, P2rx6, Foxj1, TAS2R1, Ctif, Patl2, Shd, Tead1, Or51s1, Ptprcap, Inpp5f, Kndc1, Slc10a4, Efemp2, Ildr1, Rarres2, Pilra, Bcan, Mill2,
Endod1, Usp25, Mobp, Opalin, Hdac8, Fgfr1, Tmem145, Col15a1, Tmem106c, Slc39a14, Gemin7, Il1r1, B3galt5, Gpha2, Slc38a1, Panx2, Sat1, Btd, Kctd8, Fads6, Ttyh2, Pvalb, Nrbp1, Pakap, FAM127A

Set: lateral pallium
